Organism: Homo sapiens
Source: Harmonizome dataset Pathway Commons Protein-Protein Interactions
Set type: interacting protein
Association: protein-protein associations from low-throughput or high-throughput protein-protein interaction data
Measurement: association by data aggregation

Genes (25):
- ACAN (aggrecan)
- FMOD (fibromodulin)
- KERA (keratocan)
- LUM (lumican)
- MUC1 (mucin 1, cell surface associated)
- MUC12 (mucin 12, cell surface associated)
- MUC13 (mucin 13, cell surface associated)
- MUC15 (mucin 15, cell surface associated)
- MUC16 (mucin 16, cell surface associated)
- MUC17 (mucin 17, cell surface associated)
- MUC19 (mucin 19, oligomeric (gene/pseudogene))
- MUC2 (mucin 2, oligomeric mucus/gel-forming)
- MUC20 (mucin 20, cell surface associated)
- MUC21 (mucin 21, cell surface associated)
- MUC3A (mucin 3A, cell surface associated)
- MUC3B (mucin 3B, cell surface associated)
- MUC4 (mucin 4, cell surface associated)
- MUC5AC (mucin 5AC, oligomeric mucus/gel-forming)
- MUC5B (mucin 5B, oligomeric mucus/gel-forming)
- MUC6 (mucin 6, oligomeric mucus/gel-forming (gene/pseudogene))
- MUC7 (mucin 7, secreted)
- MUCL1 (mucin like 1)
- OGN (osteoglycin)
- OMD (osteomodulin)
- PRELP (proline and arginine rich end leucine rich repeat protein)

Gene list: B4GALT6
UDP-Gal:betaGlcNAc beta 1,4- galactosyltransferase, polypeptide 6. This gene is one of seven beta-1,4-galactosyltransferase (beta4GalT) genes. They encode type II membrane-bound glycoproteins that appear to have exclusive specificity for the donor substrate UDP-galactose; all transfer galactose in a beta1,4 linkage to similar acceptor sugars: GlcNAc, Glc, and Xyl. Each beta4GalT has a distinct function in the biosynthesis of different glycoconjugates and saccharide structures. As type II membrane proteins, they have an N-terminal hydrophobic signal sequence that directs the protein to the Golgi apparatus and which then remains uncleaved to function as a transmembrane anchor. By sequence similarity, the beta4GalTs form four groups: beta4GalT1 and beta4GalT2, beta4GalT3 and beta4GalT4, beta4GalT5 and beta4GalT6, and beta4GalT7. The enzyme encoded by this gene is a lactosylceramide synthase important for glycolipid biosynthesis. [provided by RefSeq, Jul 2008] (NCBI Entrez Gene Database, 9331)
Link: http://www.ncbi.nlm.nih.gov/gene/9331
